Organism: Rattus norvegicus
Source: Gene Ontology annotations
Aspect: biological process
Evidence codes: IBA biological aspect of ancestor; ISO sequence orthology

Genes annotated directly (2):
- Msr1 (macrophage scavenger receptor 1): involved in, IBA; ISO
- Scarb1 (scavenger receptor class B, member 1): involved in, IBA

Genes annotated directly: involved in, ISO (4):
- Cd36 (CD36 molecule)
- Ldlr (low density lipoprotein receptor)
- Cd36l1 (CD36 molecule like 1)
- LOC134486712 (platelet glycoprotein 4-like)

Further genes annotated to more specific terms (21):
- Adipoq (adiponectin, C1Q and collagen domain containing)
- Apoa2 (apolipoprotein A2)
- Apoa5 (apolipoprotein A5)
- Apob (apolipoprotein B)
- Apoc1 (apolipoprotein C1)
- Apoc2 (apolipoprotein C2)
- Apoc3 (apolipoprotein C3)
- Apoe (apolipoprotein E)
- Apom (apolipoprotein M)
- Commd1 (copper metabolism domain containing 1)
- Dgat2 (diacylglycerol O-acyltransferase 2)
- Ehd1 (EH-domain containing 1)
- Fabp1 (fatty acid binding protein 1)
- Ldlrap1 (low density lipoprotein receptor adaptor protein 1)
- Lipa (lipase A, lysosomal acid type)
- Lipc (lipase C, hepatic type)
- Lmf1 (lipase maturation factor 1)
- Lpl (lipoprotein lipase)
- Mttp (microsomal triglyceride transfer protein)
- Vldlr (very low density lipoprotein receptor)
- Washc1 (WASH complex subunit 1)

GO term: plasma lipoprotein particle clearance
The process in which a lipoprotein particle is removed from the blood via receptor-mediated endocytosis and its constituent parts degraded.
Identifier: GO:0034381
Synonyms: lipoprotein particle clearance
Parent terms: is a multicellular organismal process; part of regulation of plasma lipoprotein particle levels
Child terms with annotated genes: low-density lipoprotein particle clearance (13); high-density lipoprotein particle clearance (6); very-low-density lipoprotein particle clearance (7); triglyceride-rich lipoprotein particle clearance (7); oxidised low-density lipoprotein particle clearance (3)
